Gene list: NCIH1703
Species: Homo sapiens
Database: Harmonizome dataset CCLE Cell Line Gene Mutation Profiles
Set type: cell line
Association: gene-cell line associations by mutation of gene in cell line
Measurement: gene mutation by hybrid capture sequencing

Genes (116):
AAK1 ADAM12 ADAM17 ADAM28 ADGRG4 AKAP12 AKAP9 ALPK2 ALS2 ARHGEF12 ATM BCL3 BCR BIRC3 C1QTNF12 CDH2 CDK11A CDK11B CDKN2A CEP43 CHD9 CHL1 CHUK CILK1 CLTCL1
CNTN1 COL18A1 CREB3L2 CREBBP CSMD3 CXCL12 DACH1 DGKB EIF3A EIF4B EP300 EPHA6 ETV1 FGFR3 FLI1 FLNC FN1 FNTA GLYAT GRIA3 HIF1A HIPK4 HNF1A HSPA4 IKBKB
ILK ITIH6 KAT6B KIAA1549 KLK7 KMT2C KSR2 LATS2 LRRK2 MAF MAML3 MAP3K14 MAPKBP1 MECOM MED13L MKRN3 MLLT3 MMP8 MSH3 MYH1 MYH11 MYLK NCAM1 NCOA3 NEK3
NFKBIA NLRP3 NOS3 NPM1 NR1H2 PAX3 PAXIP1 PCDH15 PGGT1B PIK3C2G PKHD1 PRKCH PRKDC PTPRC RECQL4 REL RIMS2 ROBO1 RPS6KL1 RUNX1T1 SEPTIN3 SHC1 SIK3 SMARCA4 SMC2
SORL1 STK31 TLK1 TMEM123 TNIK TNKS2 TNN TP53 TPR TTN UBR5 UNC13C VCPIP1 VEGFC WAS YAP1
